Organism: Macaca mulatta
Source: Gene Ontology annotations
Aspect: cellular component
Evidence codes: IBA biological aspect of ancestor; IEA electronic annotation

Genes annotated directly (1):
- WDR24 (WD repeat domain 24): part of, IBA; IEA

Genes annotated directly: part of, IEA (4):
MIOS, SEC13, SESN2, WDR59

Genes annotated directly: colocalizes with, IEA (4):
CASTOR2, SESN1, SESN3, SZT2

GO term: GATOR2 complex
A multiprotein subcomplex of the GATOR complex that regulates TORC1 signaling by interacting with the Rag GTPase. In human, this complex consists of WDR24, WDR59, MIOS, SEH1L, and SEC13. In S. cerevisiae, this complex is referred to as SEACAT and contains the Sea2p, Sea3p, Sea4p, Seh1p, Sec13p proteins.
Identifier: GO:0061700
Synonyms: SEACAT complex
Parent terms: is a protein-containing complex; part of Seh1-associated complex
